Disease: pyloric stenosis
Species: Rattus norvegicus
Database: Rat Genome Database disease ontology annotations
Description: Narrowing of the pyloric canal with varied etiology. A common form is due to muscle hypertrophy (PYLORIC STENOSIS, HYPERTROPHIC) seen in infants.
Identifier: DOID:12639
Parent terms: is a gastric outlet obstruction
Child terms with annotated genes: hypertrophic pyloric stenosis (15)
Evidence codes: ISO sequence orthology

Genes annotated directly (6):
- Alx4 (ALX homeobox 4): ISO from ClinVar PMID:19692347
- Amer1 (APC membrane recruitment protein 1): ISO from ClinVar PMID:25741868
- Cacna1a (calcium voltage-gated channel subunit alpha1 A): ISO from ClinVar PMID:26467025
- Ddx3x (DEAD-box helicase 3, X-linked): ISO from ClinVar PMID:22722829
- Slc35a2 (solute carrier family 35 member A2): ISO from ClinVar PMID:25741868
- Upf3b (UPF3B, regulator of nonsense mediated mRNA decay): ISO from ClinVar PMID:16199547

Genes annotated directly: ISO from ClinVar (4):
Tti2 Mtor Rad21 Arid1b

Further genes annotated to more specific terms (15):
Abcd4, Chd7, Clcn4, Fgfr2, Flna, Foxf1, Kmt5b, Lins1, Map1b, Map3k7, Mrps34, Nos1, Nsd2, Pak3, Plcg1
